# TG(16:1(9Z)/22:5(4Z,7Z,10Z,13Z,16Z)/18:3(6Z,9Z,12Z))

Organism: Homo sapiens
Source: Harmonizome dataset HMDB Metabolites of Enzymes
Set type: metabolite
Association: protein-metabolite associations by manual literature curation
Measurement: association by literature curation

Genes (34):
- APOA1 (apolipoprotein A1)
- APOA4 (apolipoprotein A4)
- APOA5 (apolipoprotein A5)
- APOB (apolipoprotein B)
- APOC3 (apolipoprotein C3)
- APOE (apolipoprotein E)
- CD36 (CD36 molecule (CD36 blood group))
- CEL (carboxyl ester lipase)
- CES1 (carboxylesterase 1)
- CETP (cholesteryl ester transfer protein)
- CPT1A (carnitine palmitoyltransferase 1A)
- CPT1B (carnitine palmitoyltransferase 1B)
- CPT2 (carnitine palmitoyltransferase 2)
- DGAT1 (diacylglycerol O-acyltransferase 1)
- DGAT2 (diacylglycerol O-acyltransferase 2)
- LIPA (lipase A, lysosomal acid type)
- LIPC (lipase C, hepatic type)
- LIPE (lipase E, hormone sensitive type)
- LIPF (lipase F, gastric type)
- LIPG (lipase G, endothelial type)
- LPL (lipoprotein lipase)
- MGLL (monoglyceride lipase)
- MOGAT1 (monoacylglycerol O-acyltransferase 1)
- MOGAT2 (monoacylglycerol O-acyltransferase 2)
- MOGAT3 (monoacylglycerol O-acyltransferase 3)
- MTTP (microsomal triglyceride transfer protein)
- P4HB (prolyl 4-hydroxylase subunit beta)
- PLB1 (phospholipase B1)
- PNLIP (pancreatic lipase)
- PNLIPRP1 (pancreatic lipase related protein 1)
- PNLIPRP2 (pancreatic lipase related protein 2 (gene/pseudogene))
- PNPLA3 (patatin like domain 3, 1-acylglycerol-3-phosphate O-acyltransferase)
- PNPLA4 (patatin like domain 4, phospholipase and triacylglycerol lipase)
- SLC27A1 (solute carrier family 27 member 1)

Link: http://www.hmdb.ca/metabolites/HMDB48905
